AAAAACU
Homo sapiens, miEAA, miRBase Seed family mature

microRNAs (7):
hsa-miR-548ae-3p, hsa-miR-548ah-3p, hsa-miR-548aj-3p, hsa-miR-548am-3p, hsa-miR-548aq-3p, hsa-miR-548j-3p, hsa-miR-548x-3p
